smooth muscle cell differentiation
Gallus gallus, Gene Ontology annotations

The process in which a relatively unspecialized cell acquires specialized features of a smooth muscle cell; smooth muscle lacks transverse striations in its constituent fibers and are almost always involuntary.

Identifier: GO:0051145
Synonyms: nonstriated muscle cell differentiation
Parent terms: is a muscle cell differentiation
Child terms with annotated genes: enteric smooth muscle cell differentiation (1); vascular associated smooth muscle cell differentiation (5)
Aspect: biological process
Evidence codes: IBA biological aspect of ancestor; IEA electronic annotation; ISA sequence alignment

Genes annotated directly (6):
- MYOCD (myocardin): involved in, IBA; IEA
- ITGA8 (integrin subunit alpha 8): involved in, IEA
- MKL2 (MKL1/myocardin like 2): involved in, IBA
- GATA6 (GATA binding protein 6): involved in, IEA
- ATVR1 (serine/threonine-protein kinase receptor): involved in, ISA PMID:10885742
- MKL1 (megakaryoblastic leukemia (translocation) 1): involved in, IBA

Further genes annotated to more specific terms (5):
A0A8V0ZHG0, NOTCH1, QKI, HES1, EDNRB
